ATAC complex
Mus musculus, Gene Ontology annotations

A chromatin remodeling complex that regulates transcription via acetylation primarily of nucleosomal histones H3 and possibly H4. Shares the histone acetylation (HAT) module of GCN5/PCAF-ADA2-ADA3-SGF29 (or orthologs) with the related SAGA complex (GO:0000124). Contains HAT subunits GCN5 or PCAF in a mutually exclusive manner. In addition to the HAT module contains DR1/NC2B, KAT14, MBIP, WDR5, YEATS2 and ZZZ3 or orthologs. Also regulates the activity of non-histone targets and orchestrates mitotic progression by regulating Cyclin A degradation through acetylation.

Identifier: GO:0140672
Synonyms: Ada two A containing complex; Ada Two-A containing complex; Ada-Two-A-containing complex; ADA2A-containing complex; G-ATAC complex; KAT2A-containing ATAC complex
Parent terms: is a SAGA-type complex
Aspect: cellular component
Evidence codes: IBA biological aspect of ancestor; IDA direct assay; IEA electronic annotation; ISO sequence orthology; ISS sequence or structural similarity

Genes annotated directly (14):
- Tada3 (transcriptional adaptor 3): part of, IDA PMID:19936620; IDA PMID:20508642; IEA; ISO
- Kat2b (K(lysine) acetyltransferase 2B): part of, IDA PMID:19936620; IDA PMID:20508642; IBA; IEA; 1 more
- Pole4 (polymerase (DNA-directed), epsilon 4 (p12 subunit)): part of, ISO
- Dr1 (down-regulator of transcription 1): part of, IDA PMID:19936620; IDA PMID:20508642; IEA; ISO
- Sgf29 (SAGA complex associated factor 29): part of, IDA PMID:19936620; IDA PMID:20562830; IDA PMID:20508642; ISS; 2 more
- Mbip (MAP3K12 binding inhibitory protein 1): part of, IDA PMID:19936620; IDA PMID:20508642; IEA; ISO
- Kat2a (K(lysine) acetyltransferase 2A): part of, IDA PMID:20562830; IDA PMID:20508642; IBA; IEA; 1 more
- Wdr5 (WD repeat domain 5): part of, IDA PMID:19936620; IDA PMID:20508642; IEA; ISO
- Yeats2 (YEATS domain containing 2): part of, IDA PMID:19936620; IDA PMID:20508642; IBA; IEA; 1 more
- Zzz3 (zinc finger, ZZ domain containing 3): part of, IDA PMID:19936620; IDA PMID:20562830; IDA PMID:20508642; IEA; 1 more
- Kat14 (lysine acetyltransferase 14): part of, IDA PMID:19936620; IDA PMID:20508642; IDA PMID:20562830; IEA; 1 more
- Pole3 (polymerase (DNA directed), epsilon 3 (p17 subunit)): part of, ISO
- Tada2a (transcriptional adaptor 2A): part of, IDA PMID:19936620; IDA PMID:20562830; IDA PMID:20508642; IEA; 1 more
- Map3k7 (mitogen-activated protein kinase kinase kinase 7): part of, IEA; ISO
